Organism: Homo sapiens
Source: Harmonizome dataset DrugBank Drug Targets
Set type: drug
Association: protein-drug associations by manual literature curation
Measurement: association by literature curation

Genes (21):
ABCA1 ABCB11 ABCC1 ABCC2 ABCC3 ABCC8 ABCC9 ABCG2 ALB CFTR CPT1A KCNJ1 KCNJ11 KCNJ5 KCNJ8 SLC15A1 SLC15A2 SLC22A6 SLC22A7 SLCO1A2 SLCO2B1

Set: Glyburide
An N-sulfonylurea that is acetohexamide in which the acetyl group is replaced by a 2-(5-chloro-2-methoxybenzamido)ethyl group. (Chemical Entities of Biological Interest Ontology, CHEBI_5441)
Link: http://www.drugbank.ca/drugs/DB01016
